Disease: Carpenter syndrome 1
Species: Mus musculus
Database: Rat Genome Database disease ontology annotations
Description: A Carpenter syndrome that has material basis in homozygous mutation in the RAB23 gene on chromosome 6p11.
Identifier: DOID:0061098
Synonyms: CRPT1; RAB23-RELATED CARPENTER SYNDROME
Parent terms: is a autosomal recessive disease; is a Carpenter syndrome
Evidence codes: IAGP association of genotype and phenotype; ISO sequence orthology

Genes annotated directly (2):
- Bag2 (BCL2-associated athanogene 2): ISO from ClinVar
- Rab23 (RAB23, member RAS oncogene family): IAGP from MouseDO; ISO from OMIM; ISO from ClinVar PMID:17503333
